ZHX1 (zinc fingers and homeoboxes 1)
Homo sapiens, ChEA3 tissue library, fibroblast

Content: genes co-expressed with the factor in samples of this tissue

Co-expressed genes (300):
AKAP11 LNPEP PIK3R1 MYO1B DST APC NCOA1 KIDINS220 NR1D2 ZFR BIRC6 CEP85L KIF5B VPS13C RABEP1 ERBIN MED13 DHX29 CEP350 PSD3 CAMSAP2 SYNE1 ZFP91 TBC1D12 SPIRE1
HCFC2 TMOD2 UBR1 TBC1D9 EFR3A SLK PPP4R2 CLTC PDE4DIP MYCBP2 GASK1B MIA3 TRIP11 RORA ACBD3 ATP11B TMEM65 SECISBP2L ASH1L HERC1 SBF2 RLIM NRSN1 RLF UTRN
GNG12 BCL2L1 DDX6 OXCT1 BLTP1 DDR2 RC3H2 TRPS1 SACS ANKIB1 SLC8A1 PAFAH1B1 SPAG9 LAMA4 AFF4 NR3C1 AFTPH TSHZ2 KLF12 BDP1 HECTD1 CLASP2 RANBP2 NCAM2 GOLGA4
SMARCA2 SLF2 TMEM229B BCLAF1 RAD23B APPL1 BTBD1 SPTBN1 RARB CNST BLTP3B MTDH WDFY3 OXR1 NRIP1 MBD2 SETX MPDZ MYT1L UBR3 SETD7 SPG11 PCGF5 MBNL1 JAK1
RAB8B MTPN ATG2B HOXD8 STAM2 DOK6 FBXW7 HIVEP2 SNAP25 IGF1 SEC62 ARL13B NBAS HLF STXBP5 RAD50 SHOC2 UBL3 ATP2B1 LNX1 LMBRD2 MTURN ARHGAP5 ZC3H6 REV3L
ARHGEF12 ROCK2 SEC23A BMI1 ARHGAP20 SMCHD1 GPRIN3 ATL3 TAOK1 DDX24 GUCY1A2 LIMA1 KRTAP5-2 FOXO3 SMIM13 EGLN1 FAT4 GRM5 UHMK1 LPGAT1 RRN3 ZBTB38 CANX RRAGD DUSP26
MORC3 MAN1A2 NBR1 PHF3 CEP120 TAPT1 CEP170 DCLK1 LIN7A HOXA10 NCOA3 MAP3K2 KAT2B GPATCH11 ARHGAP21 CHD9 RUFY3 HIPK3 AKAP9 TET2 PRKAA1 CCDC93 STAG1 AP000769.1 RALGAPA1
IL6ST UBE3A CRY2 IBTK CEP290 PDE4D MATR3 SF3B1 FBXL3 FER TOPORS TTBK1 VGLL3 MYO5A DUSP8 MXI1 ZBTB4 PJA2 ZMYND11 STRN BEND6 RGPD8 BBX RNF11 PHF20L1
SHOX2 PICALM ZBTB11 SCAF8 CAMK4 SESN3 DICER1 PRKAR1A DYRK2 CPE FAM91A1 CDR1 TASOR2 SNAP91 B3GLCT GTPBP10 TMF1 RALGAPB HIF1A CAB39 RPL19P18 SMAD5 PDZD8 DHRS3 CPEB4
VPS13D TTC3 TBCEL ITPR1 NRXN2 CDC42 XIAP THRA CGGBP1 FOXK1 RIMBP2 EPS15 NBL1 CARD6 NSD3 CCDC80 IRAK4 XPR1 PKP4 OGFRL1 FAM20B CHM TWIST1 CDK13 PCSK1N
SYT11 RXFP1 VPS41 ARHGAP29 PBRM1 MEF2C KIF1B FAM168A USP16 PTPN11 DOP1A ARHGAP12 RB1CC1 EXOC4 BRAF ZYG11B MAPK1 DYNC2H1 CILK1 MKLN1 FBXL21P CREBRF KIF5C SEPTIN7 EBF1
WDR47 NRP1 CTNNAL1 KBTBD11 NBEA SLC39A6 NEK7 EPS8 KIF3A IQCH CCNY RRM2B PPFIA2 CRYBG3 FAM8A1 AP1G1 UBC HTR2A MICU3 STXBP6 GOLGB1 ROCK1 PDE3A ZNF846 SAXO6
